Organism: Sus scrofa
Source: Gene Ontology annotations
Aspect: biological process
Evidence codes: IEA electronic annotation

Genes annotated directly (1):
- XCL1 (chemokine (C motif) ligand 1): involved in, IEA

GO term: mature natural killer cell chemotaxis
The directed movement of a mature natural killer cell guided by a specific chemical concentration gradient. Movement may be towards a higher concentration (positive chemotaxis) or towards a lower concentration (negative chemotaxis). A mature natural killer cell is a natural killer cell that is developmentally mature and expresses a variety of inhibitory and activating receptors that recognize MHC class and other stress related molecules.
Identifier: GO:0035782
Synonyms: activated natural killer cell chemotaxis
Parent terms: is a natural killer cell chemotaxis
